Organism: Homo sapiens
Source: Harmonizome dataset GO Biological Process Annotations 2015
Set type: biological process

Genes (32):
ADRA1A, EDN1, SRF, ATP1A1, TBXA2R, RGS2, GPER1, F2R, LCK, MYOCD, ADRA2B, GSTO1, EDN2, ITGA2, NMU, PTGS2, OXTR, ADA, OXT, TACR3, PROK2, CCN2, TACR2, NPPA, ATP2A1,
NPY2R, UCN, CHRM3, KCNQ1, TACR1, SPHK1, NPNT

Set: positive regulation of muscle contraction
Any process that activates or increases the frequency, rate or extent of muscle contraction. (Gene Ontology, GO_0045933)
Link: http://amigo.geneontology.org/amigo/term/GO:0045933
